# ZFP37 (ZFP37 zinc finger protein)

Organism: Homo sapiens
Source: ChEA3 tissue library, heart
Content: genes co-expressed with the factor in samples of this tissue

Co-expressed genes (300):
CEP57, ELMOD2, USP1, CMTR2, NUDT21, NEDD1, ZNF616, AASDH, SWT1, ZNF12, IFT88, SIKE1, ZNF84, ZNF627, SMAD5, NAA35, DEK, ETAA1, KBTBD7, ZNF14, KIAA1586, CEP162, SPATA7, ZNF836, ZNF501,
MAP3K7, VPS54, CNOT7, RAD54B, ETNK1, MIB1, EIF3E, SUZ12, VPS35, RLF, KLHL9, MAN1A2, ESCO1, BLOC1S5, MAPK8, MIS18BP1, ZFP82, FANCL, IREB2, ZNF184, WDR5B, PALS1, UBTD2, HNRNPLL, ARL5B,
ARL6, ZNF443, ZNF644, SP4, ITGB3BP, PIBF1, ZNF432, ATG4C, TOP2B, PANK3, ZNF594, SLC30A6, SF3B1, ZNF329, RBAK, CLHC1, PRPF40A, ZNF709, PMS1, HLTF, DHX40, DDX50, RPL7, N4BP2, ALG6,
ZNF300, RBBP9, NBN, URI1, GMFB, SCYL3, XPO1, RLIG1, ZNF180, GPBP1, ZMYM1, GEMIN2, PRPF39, THUMPD1, ACTR8, PWWP2A, ZNF420, CRNKL1, THAP12, LRP6, ZNF614, APPBP2, FIGNL1, ARMCX5, MATR3,
ZSCAN12, WDR48, ARHGAP12, RPS6KC1, ATG12, C1orf74, PPIL3, CENPK, ATG5, CSRNP3, PDIK1L, LZIC, NHLRC3, LRCH2, ZBTB41, ZNF33B, LRRC40, RAP2A, RSBN1, ZNF354C, HECTD2, KMT5B, LDAH, RPAP3, RYK,
SPIN1, MLH3, GMPS, BARD1, KCTD3, CCNT2, SMARCAD1, CEP70, MINDY3, YME1L1, RALGPS2, ZNF138, ARFIP1, RP11-382A20.3, ZNF146, BBS10, PKN2, FBXO22, ZNF226, OSBPL8, EFCAB7, CDKL2, LRRCC1, DESI2, UBA6,
STAG1, RNF170, PPIL4, ATF2, GMCL1, NUP35, CGGBP1, EXOC5, CYP2R1, DCLRE1A, LRPPRC, MED7, BBX, TBC1D12, RBM7, ZNF510, RPS24, TGFBR1, CENPC, PPP4R3A, SRBD1, CDKL3, PYGO1, FBXO33, TBL1XR1,
GNAI1, TMTC3, CSNK1G3, SUCO, SEPSECS, ELF2, SUB1, CAPN7, TOPORS, ZNF33A, ZW10, ZNF214, RNF138, EXTL2, FZD3, SCFD1, LTN1, BMPR1A, TMEM106B, SEPTIN10, GPRASP3, MATCAP2, TRMT11, PJA2, BAG4,
PDS5B, XRN2, ZNF551, SPICE1, U2SURP, HDIP1, TTC3, NBAS, ZNF606, MYNN, NOC3L, GPATCH2, TAF1B, PIK3C3, OSBPL9, ZBTB6, ZC2HC1A, MBOAT2, RPGRIP1L, ZNF823, RP11-255H23.2, UBXN7, CEP290, TMPO, CXADR,
CLTC, SLF1, GPALPP1, FBXO11, ZIK1, PABPC4L, PTAR1, DEPDC1, ZNF654, DZIP3, MIER3, THG1L, ZNF678, TAF5, RTKN2, ZDHHC17, ULK2, DSN1, ZFP62, ZFP14, KIAA1143, C1GALT1, HAUS1, KATNA1, ZNF492,
GPR180, CACUL1, ICE2, SDAD1, ANKRD49, SAXO6, FBXO45, COIL, ZFYVE16, VHL, COG6, HAUS6, CDK19, ZNF572, MAP3K2, ZNF776, ATP11B, TRIM23, VIRMA, ING3, EEF1AKMT2, COPG2, AKAP5, NEK1, CFAP418,
TIA1, ANGEL2, MANEA, SEPTIN14, ARID4B, TRAM1L1, ZRANB3, RADX, CTNNB1, TCF12, GOPC, ZNF610, TMEM135, TP53BP1, STT3B, EXOSC9, TASOR, ASTE1, LCORL, SCAF11, HS2ST1, TRPC6, SAMTOR, PGBD1, FAM135A
